Organism: Homo sapiens
Source: Harmonizome dataset CTD Gene-Disease Associations
Set type: disease
Association: gene-disease associations by manual literature curation
Measurement: association by literature curation

Genes (2750):
B3GAT1, LIF, SERPINB2, GSTA1, ABCB4, XBP1, IL1A, IKBKG, LDLR, PRF1, ACE, MMP1, GSTP1, CYP17A1, LEP, NAFLD2, NAFLD1, STC2, F2, SREBF1, TGFB1, GSTM1, SCARB1, ADIPOQ, PPARD,
PPARA, CD14, NFE2L2, TM6SF2, TNFRSF1B, IL4, IL3, FAS, PNPLA3, CSF2, GSTT1, LAMA1, RAG2, FASN, TNF, ACACA, ACOX1, IL6, PPARG, SCD, IGF1, PPARGC1A, LPL, ACTA2, CPT1A,
HMGCR, IL1B, CCL2, IRS1, ACADM, RELA, PCK1, UCP2, CEBPB, CAT, ELOVL6, GPAM, SOD2, G6PC1, HSPA5, TFRC, PNPLA2, PAK1, SLC2A4, CASP3, NCF1, MYC, SOD1, AGT, SLC2A2,
APOA1, HMGCS1, VCAM1, DDIT4, INS, CALR, GSR, PCNA, SERPINE1, JUN, GSK3B, CCND1, ACLY, CEBPA, ALB, HNF4A, DSC2, EDN1, NOS2, COL3A1, INSIG1, NR3C1, F2R, CD36, COL1A1,
AKT1, NOS3, ICAM1, APOE, NR1H4, FADS1, PDK4, GPT, CD68, CPT1B, VEGFA, FABP4, GATA3, HMOX1, NFIL3, EEF1A1, NUCB2, CPD, ECH1, NCF2, NFKB1, BBC3, THBS1, GSTA4, CYBA,
PTGS2, VLDLR, APOB, UNG, IGFBP3, FABP1, ASNS, ACACB, SREBF2, EFHD1, FADS2, CCL3, DNMT1, IFNG, ADIPOR2, MYO5A, NR1I2, CDO1, GDF10, NR1H3, MKI67, ST3GAL2, MSMO1, MMP2, CDKN1A,
TNNC1, HPGD, CCN2, EIF2AK3, APOC3, CYP2E1, INSR, FOS, PDSS1, E2F1, GPC1, CXADR, CASP4, HMGCS2, CREB1, H19, PCDH7, LEPR, DGAT2, CXCL8, TFAM, EGR1, IGF1R, SPARC, CREBBP,
IVNS1ABP, C1S, DPF1, AK2, TNFSF10, ELF3, IRS2, HSPB1, ACAD9, ASF1B, RAD51, MIR34A, MMP12, PGF, ADORA2B, ANXA2, DDIT3, OSBPL1A, PSRC1, FABP3, RXRA, ENDOD1, MTTP, PIM1, RUNX1T1,
CYP7B1, CTPS1, KIF20A, SCD5, ANXA3, KLF9, GHR, MRPL33, MLXIPL, MFGE8, ITGAM, CCNB2, ATF3, RASL11B, CENPE, RASD1, NPY, GPX3, CYP2B6, MAPK8, FHL2, FLNC, FGF21, UBE2C, MCM2,
BAD, TLR4, MMP13, ALDH9A1, TFF1, FBLN2, XDH, HIF1A, CDKN1C, GHITM, SDCCAG8, TGIF2, IDI1, MBP, PLA2G7, MCM7, SP1, SLC2A3, NRF1, TAGLN, ASB13, CAV1, GALC, PBK, PTPN1,
ATP6V0E2, ODC1, SQLE, TIMP2, MMP3, SLC3A2, TP53, CTSD, GADD45G, TIMP1, PLIN4, COL1A2, MAPK3, WAS, ELOVL7, EMP1, UHRF1, CENPF, PIK3R1, SOX9, HBEGF, WSB1, HSPA9, GFAP, HDAC2,
NOCT, RAMP1, MAFF, ATP2A2, TBC1D24, MAPK1, GPNMB, TNFAIP3, CD40, BEX2, GLUL, S100A8, MAPK9, ASPH, COL4A1, CCNA2, SMAD3, GPX2, PLSCR1, PPL, PA2G4, KDR, NUSAP1, CCL4, ABCA1,
LAMB3, GRB10, PMP22, VDAC1, CYBB, CCNB1, PSAT1, SHCBP1, COQ8A, CHCHD10, RNF13, CDK2, CKAP2, DCLK1, LUM, ATP5F1B, ACSL1, ALDH7A1, WIPI1, MYH10, MAPK14, LY6D, MGLL, MAL, CSDC2,
SLC2A1, MPST, SLC9A3, CAVIN1, EFNB2, UBE2T, CDC25B, ACADVL, TMSB10, ENC1, PCLAF, CPNE8, CYP1B1, IL7R, ISY1, GCLC, HDAC1, IL18, SIRT3, HIPK2, TPX2, G6PD, HMGB2, NQO1, ABCC3,
SOCS3, FOXO1, CDK1, STARD4, STAT1, ECE1, HNRNPA2B1, OCLN, COX6A1, HHIP, PGM3, CYP39A1, COL6A3, LIFR, NOX4, DHCR7, RASA2, FKBP1B, N4BP2L1, NR1D2, DGAT1, CENPA, VASP, SLC40A1, EIF2S1,
IGFBP1, HGF, IDH2, DECR1, GOT1, GPX4, AJUBA, CXCL1, CASP9, CITED1, THRAP3, TRIM36, BCAN, ACSL4, AURKB, TSC22D1, CXCL2, JPT1, DACT1, CSE1L, FGL1, SDHA, SPP1, SLC1A5, FGFR1,
STAR, DUSP1, MDM2, TK1, BMP8B, CILP2, DDX49, CYP4B1, TGIF1, NID2, RCAN2, CD44, PGPEP1, MIA, MTHFD2, ABCG2, PROM1, BCL2, AHR, FRZB, STX3, NFE2L1, NREP, LCAT, SQSTM1,
FOXM1, RBP4, GAS2L1, OTUB2, ANGPTL6, GNB4, SENP6, PTPRM, CCPG1, CTSK, TNFRSF10B, SDS, FIGNL1, MTHFD1, NR0B2, WDR86, TMEM33, NANS, CD84, NDUFA6, SART1, SPSB4, TMEM47, CTSS, NEDD9,
CHAC1, SOX4, TGFB1I1, STEAP4, SOX11, KDELR3, BAX, PSMC3IP, EFNA1, CDK6, CACNA2D1, CORO1A, CTSC, FBXO32, PLCD3, SLC17A8, GOLT1B, TRIM13, PLEK, MIB1, CLSTN1, ASS1, CDCA7, CRISPLD2, GRK5,
CHPT1, IFNGR2, NEDD4, HSD11B1, PCK2, ARC, BEX1, IGSF9, SH3YL1, FLNB, EBI3, SURF1, TMEM100, RCBTB2, ADAMTS2, RAB15, ABHD11, KLF5, TOP1, RGS2, LDHA, CASP6, PDIA6, GCLM, NT5DC2,
SLC13A3, ANKRD12, PTHLH, SIRT1, ERBB3, RB1, SLC25A23, COPB2, MTAP, C1QTNF4, PHTF2, ITGB1, KPNB1, CYP1A1, APAF1, PLPP3, GAS6, HSPA2, MARVELD3, NOVA2, IL12B, LOXL1, CEP55, FOXQ1, ABLIM3,
AKR1B1, SCAF11, PCBP1, PLEKHA2, CASP8, LDHB, SOCS2, PRKCA, CYCS, NCAPG2, PIGA, SRC, PKLR, ADSS1, PFKFB2, CDR2, MFAP2, RERG, BUB1, MARCKS, KEAP1, GUSB, NPAS3, MIR30D, OLFML3,
GINS2, FMO2, ID1, CFLAR, HLA-DQB1, EPSTI1, NPDC1, PPP2R5E, HR, NFKBIA, DCN, BRCA2, HSPA8, RRM2, SLC7A2, ANKRD1, ANGPTL4, SLC5A1, P2RY2, IGF2, TXNIP, AR, TNFRSF21, NCAPH, ANXA1,
USP2, PPAN, PRTN3, ARMCX3, ITIH5, TREM2, CYB5R1, COL4A6, PIK3CA, FAR1, SYVN1, PHLDB1, GPX1, VTI1B, THSD4, VPS8, KCNN4, PRSS8, EEF2K, PLAT, GJC1, COX7A2, LTBP2, ACSS1, CD24,
TMTC2, CSDE1, EDNRB, CHEK2, PRKAA2, SRM, PLK1, TNC, CYP27A1, GCK, CLIC4, COL5A2, GJA1, EIF4EBP1, MAOA, HSP90B1, PDK3, PLCD1, SYNPO, ATP6V0D2, AHSA1, INPP5A, ST8SIA4, CCDC80, IGFBP2,
CLU, VIM, ALPL, NKX6-1, ABTB1, LRRC49, CEP95, PSTPIP2, ATXN7L2, PARP8, RAB11FIP5, MORF4L1, MCAM, KRT5, FOXA2, APCS, AREG, PTCH1, CYP26B1, PRSS23, ENPP2, FMO5, SHISA2, DOCK8, NUP155,
IL10, SNCA, ADORA2A, POSTN, TUBB2A, SELENOP, APOA4, DNAJC10, MATN2, CHRNB1, LGR5, TIMM9, BCL11A, KCTD20, SIRPB1, THBS3, ADH1A, DUSP10, INHBB, CDC6, ERBB2, PDGFRA, TACC3, NOL3, UCP3,
CTSB, IFRD1, B2M, LPXN, SYNGR1, MCCC2, NDUFS4, GSTM3, BCL3, ALAS2, PRDX6, SERPINE2, NUCLEOLIN, AHNAK, TFPI, ATF4, CASP7, MCM6, LRRC20, PITPNC1, MIR183, DISP2, NUDT18, CBLN2, SLAMF9,
COX8A, ASPNAT, ARL4C, ARRDC3, PRKAB2, PYCR1, CRAT, SELENOM, MUC1, MDGA2, AURKA, PLOD2, GPD2, RTN4, RNASE4, MAP1LC3B, TF, RGS10, MYOD1, TSHZ1, NAB1, ABAT, PHLDA3, RRAD, CDH1,
SSBP4, PIF1, SLC35B3, GPD1, DBP, FABP7, CYB5R3, SPC25, CDKN1B, ITGB8, SEMA5A, HSD3B1, TM4SF4, SMOC2, TARS1, CRYM, AKAP1, PTPRE, PNPLA8, BZW1, POR, SLC16A1, PPP1R3C, CADPS2, CARHSP1,
SDHB, FNDC3B, KITLG, NDRG4, ITGAV, EGR3, WNT5A, LAMC2, LPIN1, OAT, SORCS2, MIR214, DUSP26, OSBPL7, HMCN1, KCNG3, TMEM40, ACHE, TPM1, WNT4, C1QB, CPEB2, ADHFE1, MBD1, ALDH2,
DHFR, MMP9, MARCKSL1, TNFRSF11A, ADORA1, MID1IP1, ARRDC2, ALDH4A1, EGF, SLC27A2, NES, CLDN4, ACSL3, CYP2C8, PLAU, LPCAT2, LRRN1, MAPK15, DLL4, TBC1D2, FCMR, CCL7, ABCC2, NFKBIZ, NRIP1,
RAD51AP1, PER1, E2F8, GLS, S100A9, NCOA4, CD52, GLB1, GGH, PFKFB4, CA2, CLIP1, GAS7, ELOVL3, GSTA2, FBN1, BMP7, ACAT2, EIF5, DKK3, BLNK, IQGAP1, TFAP4, SCFD1, ACBD5,
TWF2, TMEM86A, MYO1F, LGALS3, MDFIC, SUSD2, SOX3, SLC4A11, PRSS16, RPS6, PDGFRB, EVI2A, NBL1, INMT, MRPS6, ADCY7, FXYD5, KLF15, LTBP1, IL17RB, MT2A, CBR3, LITAF, ADRB2, CFL1,
MYB, MIR92B, HSPD1, MYL9, CDC34, ADAP2, NEDD1, ARG1, FBP2, CAVIN3, RASEF, ARSG, LIPH, BNIP3, STK17B, ARF1, DOK2, ARID1B, GRIN1, RUNX2, APP, GAL, LGMN, PCTP, ALDH18A1,
ETFA, DICER1, TMT1A, FCGR2A, SMAD7, TIMP3, PKM, MIR22, TNFRSF11B, RAPGEF5, KAZALD1, MRM3, CGGBP1, CEMIP2, ATG3, FADS3, MEF2A, HSPB6, ST3GAL1, ITPR3, CDC20, HK2, SPHK1, RARA, PCSK6,
GLIPR1, AQP7, STK11, FZD7, IFI27, PER3, SCARB2, THBS2, TUBA1A, MME, ADRB3, RFX2, BEX4, INSL6, MRPL16, ERO1B, NRM, DDX50, CRP, CYP8B1, SLC22A7, ABCC5, DNMT3B, PDX1, IFI30,
NFKBIE, ANXA5, EIF1, SLC20A1, BCL2L1, ABCC1, TGM2, NPPB, NR1H2, NID1, PIK3R3, NDUFB4, PTGFRN, SLC7A6, RIN3, CBX6, DYRK3, SRR, CLDN23, NAT8B, SLC7A11, CCL5, MRE11, NIBAN1, MAP3K6,
TAGLN2, IER3, CLDN1, SAT1, GAPDH, KDM8, LRTM2, PODXL2, H2AX, ZNF385B, TOP2A, ZNF462, PON1, ZCCHC3, PHGDH, RBP1, SERPINH1, DNMT3A, LXN, RAMP2, SPON1, RYR1, PALLD, TRAK1, MS4A7,
CLEC4D, FUT4, NMB, NMNAT2, NAPA, SHB, SAMM50, ORAI1, CETN3, SCARA3, CMTM7, RANBP2, CCNL2, HEYL, KRT8, SRXN1, ERN1, UCHL1, CX3CL1, CDKN2C, AFP, P2RY14, SCX, TRIM27, GALNT15,
TCEAL8, SPR, SFXN3, SLC25A11, LYSMD2, SDCBP2, MPC2, MND1, INSM1, OAZ1, S100A14, RAB12, MEOX1, MAP3K5, CTNNB1, NR3C2, SPDL1, CYP3A5, DST, PPP1R15A, IL1RN, ATP1B1, BRCA1, TGFB2, FECH,
CDCA5, TMSB4X, SLC27A1, PNRC1, TPD52, FOXA1, UMPS, LAMA5, RAB31, ACO2, BUB1B, ME1, YPEL4, WNT10A, LY6G6D, UBA2, PYGO1, CD200R1, MXRA8, SSR2, STAMBPL1, MAMDC2, ATP6V0A1, SYTL2, FOXO4,
GYPC, SH3BGRL3, USF2, NUAK1, TM6SF1, MTMR4, EMILIN2, HRAS, DYNLL1, FUS, IFITM1, ESPL1, ZBTB16, CYP2C9, NDRG1, PDE4DIP, TUBA4A, GLIPR2, PITPNA, ZHX2, MPZL2, TMEM45B, AGPAT4, RDH10, MPP7,
LONRF3, TNK2, DYRK1A, PPP1R15B, PITPNM1, CRLF1, ZIC1, GOLM1, NUPR1, THRSP, TGFB3, NFATC1, CAPG, IDH3A, IKBKB, ALDH1A1, CXCR4, F3, VPS13A, MEIS1, PDXK, PRPF8, NR2F1, TFB1M, FABP6,
DLD, GFOD1, SEC23B, PRKAG2, RRAGC, DEPTOR, PGC, ACSL5, TMPRSS2, ANO1, APH1B, CYP24A1, ISLR2, VBP1, GNGT2, CHIC1, OTOP1, EFR3B, S100A4, S100A6, SSPOP, EPAS1, KLHDC7A, EGFR, IL12A,
NTRK2, CKB, CDCA2, GNB1, PAICS, GADD45A, BECN1, KLF4, LCN2, ADIPOR1, CITED4, FAIM2, NFATC2, NDC1, GALNT7, CENPH, CHTF18, HOMER2, P2RY6, MLPH, CUL1, PTP4A3, TSPAN5, SEM1, IGF2R,
ROCK1, NUF2, SRSF1, TNFRSF19, CHEK1, GATA2, CD63, PLIN2, POLA1, ATF2, HSPA1A, FABP2, PAM, PEBP1, SULF2, RPS6KA3, SLC6A9, SUV39H2, PPT1, IGSF1, KDM2B, SLC32A1, CLCN5, CTPS2, WSB2,
CUL4A, FA2H, KCNAB1, MARS1, KCNF1, FHDC1, MAN2A2, HVCN1, CCDC3, EXOC7, COX10, SCYL1, ABCD3, ARG2, CPE, CIDEA, SMOX, PPARGC1B, NRP1, LHB, LGALS1, CKS1B, ADD3, TIAL1, TBX1,
STK10, RGS17, PIP4K2A, EPN2, TENM3, GABPA, MNS1, SIX1, SAP18, MLLT3, PDE1A, TOX3, AP1G1, BMAL1, PAPSS2, SLC25A4, NFIX, CCNE1, PYY, CDH2, ZFP36, HSPE1, SPRED1, ZMIZ1, ARHGAP22,
CKAP2L, SEMA3B, GPM6B, ASRGL1, PARVA, NEK4, TCF7, LIPE, ITGA2, CAPSL, ARHGAP25, DNAI4, SSH1, LYVE1, RAB19, DYNLT2B, EBF2, ADAMTS12, ANKRD53, RTBDN, ADAMTS16, PGK1, HBP1, ACTC1, NR2F2,
CYP7A1, INHBA, HSP90AA1, CALML4, ESPN, UQCRFS1, GCAT, BCKDHB, ARHGAP26, EIF4EBP2, MAGED2, BACH2, SFXN4, ITGB2, COL6A1, AK4, AMPD3, ALDH1A3, TPM4, FLT1, CP, HK1, CDCA8, SORD, PDIA3,
ACOT2, PGD, SOCS1, FKBP5, OPA1, PTPN13, TUBA8, RGS19, CSF2RA, CDCA7L, EPHB2, PDLIM3, ENAH, SPG21, BOC, AOAH, CHCHD7, HOXD9, ZFP62, REEP2, LDAF1, GRIP1, CD207, NR1I3, CTSL,
GHRL, ENO3, PFKP, PF4, LIG1, ATF5, PTGER3, TUBB6, MCM10, ALAD, BMP4, BEX3, PKIB, MAN2A1, EBF1, LPP, IRX5, PITX2, GOSR2, CARD10, IL12RB1, NNAT, FOXO3, TRIB1, MAT1A,
MAT2A, IL1R1, FHL1, EGLN3, ECI1, ATP2B1, NOS1, TRIM63, DACT2, HS3ST1, PRRX1, ARHGEF2, SLIT3, DTNA, H2BC5, RBMX, CCN4, PCCA, RGS18, RMI1, MRPL53, MIR203A, RIPPLY3, MBOAT2, KLHL26,
HOXC4, SLC41A3, AK7, IGFBP5, PDE5A, ACAT1, EXO1, FN1, ESR2, AQP4, SERPINB1, NCOA7, PPP1R14A, CD34, PRICKLE1, SLC25A13, IRF8, CXCL16, FAM107A, PCP4L1, EDNRA, JUND, PTX3, SELP, GGN,
PRSS36, MTOR, GPLD1, EAF2, RAB27B, ANTXR1, AVPI1, RAB8B, GALM, HMGN2, GPR137B, KRT23, MIR30A, MBNL1, CLTB, COX7B, S1PR3, ITGA5, RND3, MGST3, DGKE, SLC37A2, NT5E, NUDT19, RACGAP1,
IRF7, CLEC6A, RPSA, ATF6B, RWDD2A, ZFP90, COQ5, CNOT12, STT3B, VPS26A, CTTNBP2, DDN, ZDHHC5, SIX4, MAK16, GYG1, TMPRSS4, CC2D1B, USP8, ATP5F1A, CSTB, NECTIN3, HNRNPR, CUX1, FOXP2,
TMEM158, CSTF3, FXYD3, TIPIN, TEF, PIGR, CLTC, SRPX, NGEF, TGFBR2, CGB3, IL2, ITGA6, ZFAND2A, DHRS3, KIF23, SFPQ, PLA2G4A, MYCN, HEXB, MVD, ACP5, FKBP4, GSTA3, HPGDS,
NEIL3, SYN2, PTPN3, SARDH, LBH, MMD2, DLK1, KIF9, CST8, PSTPIP1, PRDM16, CCDC85A, SLC30A9, MRPL57, HAVCR2, ARHGAP15, MAN1C1, ERGIC1, CHMP2A, EMC3, DHX33, PFDN4, OLIG3, CCDC91, NARS2,
KLB, CDC25C, ERRFI1, SLC12A2, PRKCB, CRY1, SLC7A8, TFDP2, WWTR1, P4HA2, LMAN1, VWF, AQP9, TKT, ACTG1, IFIT1, SLC1A3, HSD11B2, MET, EPCAM, PYCARD, RHOA, CX3CR1, CD300A, PDGFC,
FBH1, MIR29C, CLEC7A, DCSTAMP, KCNK12, CYP4A22, OIT3, ETV4, C1R, MTHFD1L, LIMA1, LY86, ENPP3, SMARCA2, L1CAM, PPM1A, PPP1R16B, ABHD15, TMEM119, VPS33A, PACRG, SKA2, RASA4, SAMD8, MAGEE1,
METTL27, SPAG1, SH3RF3, TRIM35, RGMB, FBP1, LIPC, ARNT, B3GNT8, KCNV2, PPP1R3F, HMCN2, BCL6, PFKFB3, NME1, TIPARP, CYC1, NTS, PDP1, P2RX4, DAPK3, NOG, KCNK1, PDCD5, IL10RB,
OXCT1, RPS15, PTPRO, CD48, SEPHS2, PLCB1, PARP1, PTEN, PNLIPRP2, KIF1C, FANCA, RSF1, MIR15A, HELQ, ITGBL1, TMEM150A, UBR1, ERCC6L, HOXD10, GPR176, KMT5A, PAX2, NME4, BICC1, DEGS2,
CCDC117, SIX5, HYI, PAK4, KCNG1, SUPT3H, XRN2, GPRASP3, TUBGCP3, GADD45B, SEMA3C, UCP1, PTGER4, BCL2L11, CD9, EIF4E, GH1, EMP2, ARNT2, COTL1, SGO1, TCF7L2, SLC16A10, TRAP1, IGFBP4,
ATF6, GSTM5, HAL, CCN1, TMC4, TSHZ3, SLC36A1, UBAC1, OCRL, MRPS26, MRPS25, B4GALT2, FAM171B, OTX1, STYXL1, CABIN1, RASIP1, TBXT, ATN1, RUNDC3A, TRIM11, POPDC1, MICAL1, SNRPG, LRP12,
HAPLN2, BRMS1, TXNRD3, SPI1, VPS29, SYF2, SKP2, SERPINC1, MICALL1, RBM19, CCDC92, METTL6, SOAT1, UNC5B, HNRNPU, PINK1, IFI44, TFAP2A, MAPK13, AK3, SLC10A2, FSCN1, COL8A1, NF1, UQCRC2,
GPSM2, BHMT, TGFBI, PTK2B, BCHE, PPIB, H6PD, MXI1, SPRR1A, LRG1, NR1D1, IL1R2, MIR708, MIR455, MIR1224, ZNF546, TRIM45, WHRN, ZNF280B, CLEC4C, SOX1, NCOA5, ISLR, MUC13, SCFD2,
MANSC1, CCDC50, EPDR1, COL22A1, IFT57, YME1L1, MOGAT2, USP53, PRKAG1, CIAPIN1, PRR15, HPS1, CALM1, SAP30L, RCHY1, HSPA12A, PRKAR2B, FCER1G, NAT8, HSD17B12, OGA, CRIP1, FBLN5, SOX18, NDUFS1,
SPSB1, HSPA1B, RGS1, PLA1A, QSOX1, IL6R, TIMELESS, SLC25A1, DUSP2, GM2A, CDC42, BAK1, CSF1, VDR, MIR155, SLC38A5, RASL11A, SYT7, CRYZL1, CHST11, IGSF8, CDK20, UPF1, SNED1, LAIR1,
LUC7L, RND2, SLC66A1, PGM5, SLC49A4, DHTKD1, MS4A6A, HACD2, UGGT2, TENM4, MAP2K6, PRKAA1, SPEN, MCU, SUSD3, TMEM63A, LMO1, CRBN, MTMR6, IWS1, METTL3, TSPAN3, TMEM106C, CDADC1, POLR3B,
ZC3H8, DDX20, PDHA1, DKC1, AGR2, ANKRD37, MMP8, UBB, KIF22, HEY1, JAK1, FST, RET, LAMB1, C4B, GLDC, FSTL1, APLN, BMPR2, SGK1, CHST3, MFAP5, USP10, TBX2, BPNT2,
KIF3C, CAMTA1, MRPS18A, STAB2, KRT19, KANK4, TMX4, POLI, DKK2, MIR200C, FAM110C, MLF2, TPCN2, MYOM1, NARF, CLDN6, LRP11, NHSL1, STK25, RBMS3, PCSK1N, SH3BP4, YIPF5, WFDC2, SHMT1,
GPAT3, HYOU1, MSN, SLC25A10, PPM1D, PDE4D, TIGD5, BARHL2, DCAF10, NELFB, DCST1, DZIP1L, ZNF175, ZNF316, OGFOD2, ZNF608, ELFN1, ENO1, CCND2, DHCR24, CDH13, CNN3, PPP1R10, BGN, ISYNA1,
SIRPA, ENTPD5, VKORC1, GLA, CYP1A2, TRIB3, CD109, SERPINB6, NFYC, ATP10D, CDKN3, HNRNPM, TMEM107, MBOAT1, MYCL, SLC22A5, MMP17, TMEM39A, RASSF3, GANAB, CXCL5, INTU, SOX6, IL4I1, FPGS,
SSBP3, SLC2A6, ST6GALNAC4, AXIN2, CCT2, CRYZ, CXCL10, NEFL, MB, SLC25A25, TPD52L1, TXNL1, BCL2L2, ACOX2, IHH, PEX11A, ID2, GLT8D1, RO60, ABHD12, RASGRP2, CDYL, DVL2, CLCA2, RNF146,
NTNG1, RHOJ, LHX6, NDUFB9, MAS1, PBX3, RIPOR2, EHHADH, SPINK5, CUL4B, RBM15, ARID4A, BCAM, NIN, APBB1IP, LACTB, HSD3B2, C3, ITGB6, DNAJB6, KIF15, RYR2, TNFAIP8, SMC2, PMAIP1,
CYP3A4, BHLHE40, GCG, HES1, CCR2, RNASE2, TREML4, BID, SHROOM4, RNF208, ZBTB8B, GFRA4, UGT1A6, YBX2, EFEMP1, MELK, ATP1A2, TNFAIP2, CCN5, SORBS3, TEAD4, EBPL, OBSL1, RBCK1, NODAL,
MIA2, MYNN, NRXN2, CHD1L, MCOLN2, SAXO6, QKI, SNX9, GRHL1, GGCX, CTBS, DMPK, MXRA7, TEAD1, ATRNL1, CSRNP2, STK38L, AP3M2, NAE1, PDGFD, SLC66A2, OTX2, FEM1C, COQ7, TSC22D3,
LYNX1, MREG, ATE1, AIG1, RHOBTB2, TLCD4, ABCB10, TBC1D1, PES1, MUSTN1, APOC1, BCLAF1, MAP1B, CSNK1A1, ACKR3, MGP, CYP2A6, MIR200B, EHF, FKBP3, CPEB1, HS6ST2, ZC3H12A, SFRP1, MRPL13,
P2RX5, RAB5B, CAMK2D, SPTBN2, JPH1, STARD13, ASAH2, LAT2, LONP1, SOBP, TBXAS1, SLC25A24, NXN, CDKAL1, RNF34, RNF6, SLC16A6, NIP7, GLCE, UNC13B, PMPCB, FOSL1, PCBP2, TRMT1, TOX,
TRIP12, PCMTD1, KIF5C, BZW2, PANK3, LSS, DNAJB9, ITPR1, PDZK1, PCSK9, PROCR, EEF1G, P2RX7, AHCY, SPAG5, NINJ1, SLC16A3, TMEM97, UGT2B17, CXCL12, TXNRD1, MRPL17, AMHR2, ATF7IP, ART4,
DLGAP4, CPLX2, ME2, APCDD1, RASSF5, MAGED1, B3GALNT1, DNAJC1, SNAP29, OSR2, B4GALT6, CCR9, PHLDB2, PLEK2, CAPN6, MSR1, TBXA2R, ELOVL5, SDF2L1, PAWR, TMEM121B, LGI2, TMEM71, ZNF48, ACTG2,
MED25, CSRP1, ACBD6, ACOT9, SH3BP1, HLA-G, DMRTA2, PTGR2, CEP112, BAHCC1, EVC2, FOXO6, CCL11, PC, HHEX, PTPRF, GBX2, TMC5, CRADD, GDPD5, GFM1, IGSF6, DYNLL2, MAN1A1, GNG2,
INPP5D, TTF2, DCAF11, PPP2R5A, SNU13, MIR122, TNFRSF12A, PTTG1, CYB5A, FMO1, STAT3, PLTP, IL4R, ELN, GNAI2, ABCB11, LPAR1, NCAPG, OSMR, ABCC4, PRLR, ACADL, GEM, OGDH, INSIG2,
KCNE3, CACNB3, MIOX, CPEB3, ADAM12, ANAPC5, PLPBP, TCF21, FZD8, SGCB, PNKD, NR2C1, TAOK3, MOCS1, MBNL3, SCARA5, NKX2-1, COPE, SIVA1, COL5A1, SLC39A14, SLC6A8, NFIA, NR4A1, MIR191,
CD180, SP8, MTHFR, FFAR4, KBTBD12, FOXD2, CTH, ASB4, CHSY3, HHATL, FBXO38, FUZ, UBOX5, ZNF878, SDR9C7, SLC35D3, SYNCRIP, NAP1L1, BMP2, PTMA, ID4, PPP2CA, ADCY2, MYL7, CA4,
RFK, PGLYRP1, UBE2J1, KCTD15, SLC25A36, CHSY1, PTGES2, AUTS2, HIF3A, TRERF1, DIDO1, PEG3, PLSCR4, DOCK4, AGTPBP1, COBL, RRAGD, PTPRS, NEBL, PHF11, BDNF, FDFT1, BMP6, DLGAP5, RELN,
COL11A1, MGST2, RUNX1, SLC1A4, ATP8A1, GLUD1, KDM1A, HNRNPF, SALL1, MACROH2A1, CLK4, EIF4G3, SGK3, GPR155, DEDD, MEG3, GLI3, SRPK1, TMOD1, SCHIP1, ABCB1, GRIK5, FARS2, INTS6, KLF6,
MPO, PSMB5, LYN, ARHGDIA, PDGFA, RINT1, WDFY2, GRIPAP1, FOXS1, MIR137, MIEF2, ARMCX5, KIF26A, ZFP82, PEX11G, HS6ST3, RFX1, TLCD2, ZNF346, HCST, SH3BP5L, NHEJ1, TRO, DYNLT2, RPIA,
CLYBL, SH3BGRL, EPS15, SESN3, LZTFL1, CNN2, SNRPB, SPRY1, RIPK4, TMEM163, CSF1R, SLC38A1, POLE3, CAPZB, PDE10A, POLE2, MAP3K8, TUSC3, KLHL24, FLI1, PGAM1, EHD3, STAU2, SLC35D1, RCAN1,
LMNB2, PRP4K, UQCRB, TNFSF13, PTPRR, TRAIP, JARID2, MAPK4, BCL6B, GNA14, UBFD1, GABPB1, PTBP3, CELSR2, WDR26, GRM4, NCF4, EIF2B4, MBD2, CLIP4, IQGAP3, RLIM, SEC63, COL2A1, ECT2,
IFIT3, LEF1, TTK, ALDH1A2, HSPA4L, DUT, PDGFB, PCYT1A, MRPS9, ALDH3B2, MYBBP1A, ABHD3, TFEC, QPCT, FLRT2, SRSF10, BMPER, DENND1C, PKIA, KNL1, SYNM, KPNA4, FGF12, REEP5, MYCBPAP,
UAP1L1, GALNT3, IRX3, CLCF1, NPTX2, MYO10, SMURF2, VAMP1, COQ10B, SLC12A5, CHMP3, MESP1, PSMG3, SPIRE2, HELB, ARL10, IRF2BP1, SDK1, HYAL3, H2AC14, PIGY, CCDC124, NKAIN4, TMEM178A, ZNF444,
FEN1, MAFB, DNAJC3, PNLIP, SYP, ZEB1, AKAP12, HELLS, SLC2A5, RORA, TOMM40, EXOSC8, LRIG1, TAX1BP1, CYTIP, SELPLG, ARHGAP5, KIF5B, HEY2, EFEMP2, SH2D1B, ZC3H12B, IRGC, TFAP2B, STMN1,
SLC31A1, LPCAT1, PIMREG, SULT2B1, LBP, CYP4A11, RIN2, PAQR9, PROS1, EFHD2, ARL4A, SPTBN1, CHN2, IER5L, ALOX5AP, TRPM4, KDM5B, ZFAND5, MSI2, SFTPD, ABCF2, FGD4, PTPRN, GDF15, MIR210,
ZBTB34, AKNA, CYTH4, HOXA3, CCDC106, ZSCAN12, TBC1D12, PRDM13, MIER3, PKHD1, BCORL1, VPS53, SORCS3, LMTK2, LANCL3, MCPH1, LRSAM1, DRC9, BAHD1, GZF1, TMEM192, COMMD8, ALDH6A1, AOX1, MAF,
APEX1, ADM, ENTPD2, ADAM19, GDPD3, PXMP2, OMD, CAP2, SLC25A33, CTBP2, PGM2L1, CENPN, SPAG9, HEXA, FBXO9, ACVR1C, COLEC12, ADAMTS9, KLF13, KLF11, USP1, CFD, SLC38A2, DBI, RAC1,
ADA, F5, SFN, RGS4, KIF11, CCNF, NPPA, DUSP6, SERPINB8, SLC25A30, MRPL12, SLC2A9, PRKAR2A, LYZ, EPHA1, DNAJC12, PIAS1, ANK2, ABCA5, ASGR1, PMVK, NDUFA5, TNNI2, ST14, SMPDL3A,
RALGDS, FRMD4A, PEA15, MIR30E, CCNG1, RRM1, HMMR, TCF4, NCOR1, CST3, XKR5, MIR17, MIR134, STX4, FOXN3, RELT, NANP, CCDC88B, TMEM160, EPB41L1, FEZF2, GALNT17, MRPL22, RBM6, EPS8L3,
CELF4, LRRC8E, FHIP2A, ZBTB14, GPR180, ADPRH, AP3B1, ASB3, UTF1, EIF2A, HSPB8, PTGDS, SDC4, DAG1, SLK, PLAC8, CKLF, TRIM24, GNB2, TXN, ATP5MC3, HMGN3, SPINK1, LHFPL6, NEXN,
AACS, RHOBTB1, TNIK, DAP3, YAP1, STIP1, SLC19A1, ANGPTL2, SRSF7, COX6B1, KNTC1, MAP2, COX6C, NEK6, KIF1A, FLOT1, CENPU, LATS2, GABARAPL1, RBMS1, CCND3, HERPUD1, CD300LF, ZNF423, CD83,
MIR192, TNK1, SEMA6C, TMEM168, IFT56, PATL1, AMOTL1, SERPINB10, DNAJB14, STK11IP, DOLPP1, CCDC120, TSPAN14, SNW1, SAFB2, TBC1D10A, NPAS1, PGBD5, SPNS2, YLPM1, PPP1R9B, USP21, CCDC116, PHKA1, GPBP1L1,
TBC1D31, ACAP3, APOC2, F13A1, KCTD12, SLC12A4, CD53, DHX9, UBE2H, NDUFA7, HLF, TLR1, RNPEP, STRA6, SLC51B, CCT7, PSMA6, RRBP1, PLA2G2A, MMP7, CCK, EMB, EXOSC2, ACOT7, FUBP1,
ILF3, AEN, SLC4A2, ACADSB, CMPK2, PYGB, DDX21, CYLD, SUCLG2, ADRA2A, ACAA2, TMPO, PLCG1, CBS, ALDOC, MIR421, MGAM, KNCN, TRIM71, FAM131C, IL11, WNT7B, CD59, ADNP2, TMEM132A,
IPO9, SLITRK4, ZNF827, INSM2, SYT9, CYFIP1, B4GALNT4, FOXP4, RNF126, TMEM130, MBOAT7, SLC35E1, NKX2-8, MIR216B, SINHCAF, B3GALT1, CELF6, SIM2, INSRR, METTL9, ZNF687, GRID1, DUSP5, AARD, HS3ST3A1,
TESK2, GALNT12, HOMEZ, SPIN3, NPPC, TCP11L1, CLGN, PCBP3, PPM1B, SMTNL2, TSPAN8, SH3KBP1, SERPINI1, PTBP1, RABGAP1L, SACS, EZR, IL33R, TH, DAXX, TRIB2, HEPH, CYFIP2, RNASEH2A, SIAH2,
THBD, PRKD3, DDX5, ARRB1, EI24, CRELD2, SNX10, TCF3, PLCE1, TOMM20, MANF, PLP2, RPS6KA2, CACNA1A, LMO7, ARHGEF7, SLCO3A1, CGREF1, TYROBP, UBE2B, MYLK, CRYAB, TSPAN31, SNAI3, PLOD3,
PFN2, ATP5PD, RORC, ARL11, SCPEP1, GRIK4, SSH2, TGFBRAP1, KLRD1, HPCAL1, HLX, MFSD2A, TACSTD2, PLEKHA4, CDKL3, LINGO1, VGF, PPAT, CEP128, ADAM9, FBXO30, DCAF12L1, FRS2, ABHD2, LRRFIP1,
GXYLT1, ITPKB, SVIL, HOXB1, NABP1, EHBP1L1, HAPLN4, TLX2, ARMC1, RNF44, VAT1, SPARCL1, IARS2, MIR99A, CAMSAP1, ARPC5L, TMEM65, P4HB, MZF1, RSPH1, TIMM8A, ORAI2, AGTR1, DPF3, KLF10,
TMEM11, XRN1, PPM1L, SLC35A3, GRN, MCM3, HADH, LRP8, LIN7A, PLAAT3, HSDL2, RPS7, HNRNPA1, GART, ATAD2, CLIC1, SKAP2, FZD1, RHEB, CACYBP, RPL27A, DDR1, RANBP1, PLAUR, CBARP

Gene list: Non-alcoholic Fatty Liver Disease
A term referring to fatty replacement of the hepatic parenchyma which is not related to alcohol use. (Experimental Factor Ontology, EFO_0003095)
Link: http://ctdbase.org/detail.go?type=disease&acc=MESH:D065626
